Gene set: Multi-core congenital myopathy
Species: Homo sapiens
Database: Enrichr library DisGeNET
Set type: genes associated with a disease
Resource: https://www.disgenet.org

Genes (12):
AICDA, B4GAT1, CHKB, FKRP, FKTN, ITGA7, LARGE1, LMNA, MYH7, RYR1, SELENON, TRDN
